Organism: Homo sapiens
Source: MSigDB 2026.2.Hs, GO biological process

Members (11):
- ABI2 (abl interactor 2)
- BRK1 (BRICK1 subunit of SCAR/WAVE actin nucleating complex)
- CYFIP1 (cytoplasmic FMR1 interacting protein 1)
- FCHSD2 (FCH and double SH3 domains 2)
- GSN (gelsolin)
- NCKAP1 (NCK associated protein 1)
- SCIN (scinderin)
- WASF1 (WASP family member 1)
- WASF2 (WASP family member 2)
- WASF3 (WASP family member 3)
- WHAMM (WASP homolog associated with actin, golgi membranes and microtubules)

Set: GOBP_POSITIVE_REGULATION_OF_ACTIN_NUCLEATION
positive regulation of actin nucleation
Exact source: GO:0051127
